microRNA set: Atypical Teratoid Tumor
Species: Homo sapiens
Database: miEAA, HMDD precursor

microRNAs (1):
hsa-let-7g
